Gene set: PMC9538974-JCB 202111137 TableS3.xlsx-AD16 EX527 Up Genes GO BP-Unnamed 91
Species: Homo sapiens
Database: Enrichr library Rummagene signatures
Study: PMC9538974
Set type: gene sets mined from supplementary tables of open-access papers
Resource: https://rummagene.com/

Labelled up (20):
ACTG1, APLN, ATP6V1B2, CELSR2, DVL2, FAM20C, FZD7, LIMD1, LPCAT1, NFIB, PCM1, PKN1, PLCB3, PRKG1, SASH1, SLC1A5, SNX9, STAT6, TRIM32, UBASH3B
